Organism: Canis lupus familiaris
Source: Gene Ontology annotations
Aspect: biological process
Evidence codes: IBA biological aspect of ancestor; IEA electronic annotation

Genes annotated directly (2):
- PRF1 (perforin 1): involved in, IBA; IEA
- CTSH (cathepsin H): involved in, IEA

Further genes annotated to more specific terms (3):
- STXBP2 (syntaxin binding protein 2)
- STX11 (syntaxin 11)
- SNAP23 (synaptosome associated protein 23)

GO term: T cell mediated cytotoxicity
The directed killing of a target cell by a T cell through the release of granules containing cytotoxic mediators or through the engagement of death receptors.
Identifier: GO:0001913
Synonyms: T cell mediated apoptosis; T cell mediated cell death; T cell mediated cell killing; T lymphocyte mediated cytotoxicity; T-cell mediated apoptosis; T-cell mediated cell death
Parent terms: is a leukocyte mediated cytotoxicity; is a T cell mediated immunity
Child terms with annotated genes: cytotoxic T cell degranulation (3)
